# hsa-let-7g

Organism: Homo sapiens
Source: miRecords validated targets

Validated targets (4):
- DAD1 (defender against cell death 1): PMID 19939273
- EIF4G2 (eukaryotic translation initiation factor 4 gamma 2): PMID 19939273
- HMGA2 (high mobility group AT-hook 2): PMID 17600087
- IGF2BP1 (insulin like growth factor 2 mRNA binding protein 1): PMID 18413726
